Transcription factor: KLF1 (KLF transcription factor 1) (part 5 of 5)
Species: Homo sapiens
Database: UniBind robust binding sites
Method: ChIP-seq peaks with a well-placed motif match, within 1000 bases of a transcription start site; from most of the collection's experiments

Genes with a site, most supported first, continued:
MIR1302-3, ENSG00000287165, WASH2P, SLC35F5, ACTR3, AC110769.2, INSIG2, ENSG00000226856, STEAP3, TMEM177, EPB41L5, RALB, TSN, LINC01823, AC012508.1, AC012508.2, LOC105373604, AC068282.2, IWS1, LIMS2, UGGT1, ENSG00000289982, CCDC74B, VMA22, IMP4,
ARHGEF4, ARHGEF4-AS1, FAM168B, CCDC74A, LINC03124, CDRT15P3, ACVR2A, ORC4, MBD5, KIF5C, LYPD6B, LYPD6, MMADHC, MMADHC-DT, RIF1, STAM2, AC079790.2, ACVR1C, UPP2, ACVR1, PKP4, CCDC148, TANC1, BAZ2B, BAZ2B-AS1,
LINC02478, MIR4785, TANK, ENSG00000224467, IFIH1, GRB14, COBLL1, SCN7A, STK39, LRP2, PPIG, PHOSPHO2, CFAP210, ENSG00000213160, UBR3, GORASP2, CYBRD1, HAT1, DLX1, AC078883.2, PDK1, ENSG00000225205, ENSG00000289296, OLA1, CHRNA1,
ATF2, MIR933, AC096649.1, HOXD8, HOXD3, HOXD1, HAGLR, MIR7704, HNRNPA3, AC079305.3, MIR4444-1, AGPS, AGPS-DT, RBM45, OSBPL6, CHROMR, PLEKHA3, SESTD1, ITGA4, NCKAP1, NUP35, GULP1, WDR75, ENSG00000288866, SLC40A1,
PMS1, ORMDL1, AKAP19, HIBCH, INPP1, NEMP2, NEMP2-DT, GLS, AC005540.1, STAT1, STAT4, MYO1B, MYO1B-AS1, SLC39A10, HECW2, CCDC150, ENSG00000282836, PGAP1, ANKRD44, ENSG00000225979, COQ10B, MOB4, FTCDNL1, C2orf69, LOC101927687,
KCTD18, CLK1, NIF3L1, PPIL3, ORC2, ENSG00000183308, NDUFB3, HYCC2, CFLAR, SUMO1, BMPR2, AC064836.3, ENSG00000289490, ICA1L, ABI2, PARD3B, NRP2, ENSG00000227946, INO80D, ZDBF2, ADAM23, METTL21A, FZD5, PLEKHM3, RPE,
KANSL1L, AC006994.2, ACADL, ERBB4, SPAG16, ENSG00000196096, MARCHF4, RPL37A, RPL37A-DT, IGFBP2, TNS1, AAMP, CDK5R2, IHH, NHEJ1, CNPPD1, ENSG00000290093, RETREG2, ZFAND2B, TUBA4A, TUBA4B, MIR153-1, SPEG, GMPPA, AC053503.5,
CHPF, TMEM198, STK11IP, RNF228, CT75, FARSB, RHBDD1, ENSG00000290086, AGFG1, MIR5703, DAW1, SP110, CAB39, ENSG00000235013, C2orf72, LINC00471, MIR1244-1, COPS7B, ALPP, GIGYF2, USP40, HJURP, GBX2, COPS8, COPS8-DT,
UBE2F, UBE2F-SCLY, HES6, COPS9, GPC1, MIR149, GPC1-AS1, AC124862.1, CAPN10, CAPN10-DT, KIF1A, CROCC2, TANAR, MTERF4, BOK, LOC105373974, AC114730.1, ENSG00000215023, C20orf96, ZCCHC3, SOX12, NRSN2, CSNK2A1, SRXN1, SLC52A3,
FAM110A, PSMF1, AL110114.1, TMEM74B, ENSG00000274269, NSFL1C, PDYN-AS1, SNRPB, PCED1A, VPS16, DDRGK1, ATRN, CDC25B, LINC01730, ENSG00000274949, AP5S1, PANK2, ENSG00000229539, PRNP, PROKR2, FERMT1, JAG1, BTBD3, SEL1L2, MACROD2,
ENSG00000287410, RRBP1, SNX5, MGME1, AL160411.1, DZANK1, POLR3F, SEC23B, CFAP61, CRNKL1, ENSG00000280229, RALGAPA2, AL121759.2, PAX1, FOXA2, ENSG00000234832, NAPB, SYNDIG1, REM1, DEFB124, ID1, ENSG00000289875, TPX2, ENSG00000289492, MYLK2,
TTLL9, DUSP15, PDRG1, XKR7, POFUT1, PLAGL2, COMMD7, ENSG00000285382, NECAB3, AL121906.1, E2F1, PXMP4, ZNF341, LOC124904890, RPS2P1, AHCY, ITCH, ENSG00000289720, DYNLRB1, TP53INP2, NCOA6, GGT7, MYH7B, GSS, MMP24,
ENSG00000279253, UQCC1, SPAG4, CPNE1, RBM12, ROMO1, NFS1, SCAND1, DLGAP4, ENSG00000289373, MTCL2, SAMHD1, CTNNBL1, VSTM2L, BPI, SLC32A1, TOP1, CHD6, SRSF6, ENSG00000288000, IFT52, Z98752.4, TTPAL, SERINC3, PKIG,
ADA, ENSG00000132832, RIMS4, TOMM34, STK4, STK4-DT, ENSG00000283142, LOC101929863, SDC4, SYS1, SYS1-DBNDD2, TNNC2, SNX21, ACOT8, ZSWIM3, CTSA, NEURL2, PCIF1, AL162458.1, ZNF334, SULF2, LINC01523, ARFGEF2, DDX27, SLC9A8,
RNF114, SNAI1, CEBPB-AS1, ENSG00000231715, PTPN1, AL133230.1, RIPOR3, RIPOR3-AS1, PARD6B, ZNF217, PFDN4, MIMS2, PCK1, STX16, STX16-NPEPL1, NELFCD, ENSG00000285091, CTSZ, PRELID3B, PHACTR3, SYCP2, PPP1R3D, CABLES2, LOC105376995, BX640514.1,
NTSR1, MRGBP, ENSG00000233838, ENSG00000236527, GID8, AL096828.1, MIR124-3, BIRC7, MIR3196, NKAIN4, ARFGAP1, EEF1A2, SRMS, MHENCR, ENSG00000273154, SLC2A4RG, ENSG00000273047, ZBTB46, ENSG00000279610, ENSG00000268858, DNAJC5, SAMD10, SOX18, LKAAEAR1, USP25,
ATP5PF, GABPA, APP, APP-DT, ADAMTS1, HEMK2, LTN1, USP16, AF129075.2, CCT8, TIAM1-AS1, SCAF4, MIS18A, URB1, ENSG00000256073, CFAP298, CFAP298-TCP10L, SYNJ1, PAXBP1-AS1, IFNAR2, IFNAR2-IL10RB, ENSG00000223799, IL10RB, IFNAR1, ENSG00000289238,
TMEM50B, DNAJC28, LINC01426, CBR1, ENSG00000289001, CHAF1B, ERG, ENSG00000205622, HMGN1, ENSG00000227406, BACE2, MIR3197, MX1, RIPK4, ENSG00000289513, PRDM15, ZBTB21, ZNF295-AS1, ABCG1, RNA5SP492, RSPH1, RSPH1-DT, AP001626.1, AP001628.2, NDUFV3,
ENSG00000281420, RNU6-859P, LOC124905068, AL844908.2, ENSG00000289224, COL6A2, ENSG00000227438, MCM3AP, YBEY, IL17RA, HDHD5, HDHD5-AS1, ENSG00000231004, BCL2L13, ATP6V1E1, MICAL3, TUBA8, TMEM191B, ESS2, UFD1-AS1, C22orf39, UFD1, CDC45, AC000082.1, SEPT5-GP1BB,
GNB1L, RTL10, ENSG00000289960, DGCR8, LINC02891, SCARF2, KLHL22, TMEM191A, ENSG00000284130, YDJC, PPIL2, MAPK1, PPM1F, ENSG00000224086, TOP3B, ZNF280B, RSPH14, RAB36, BCR, BCRP8, ENSG00000224277, GUSBP11, ENSG00000290440, ZNF70, CABIN1,
GGT5, AP000355.1, LRRC75B, GRK3, GRK3-AS1, SEZ6L, LOC105372971, ASPHD2, ENSG00000278404, ENSG00000289489, MN1, HSCB, CHEK2, KREMEN1, AP1B1, ENSG00000290778, LOC102723305, ZMAT5, UQCR10, ASCC2, LIF, LIF-AS2, SEC14L2, GAL3ST1, OSBP2,
AC005005.3, SELENOM, RNF185, MIR3928, ENSG00000213888, DEPDC5, ENSG00000285404, AL008719.1, TIMP3, LARGE1-AS1, LINC01399, HMGXB4, Z82244.2, HMOX1, MCM5, APOL2, AL022313.2, FOXRED2, EIF3D, AL022313.4, C1QTNF6, SSTR3, MFNG, CDC42EP1, GGA1,
SH3BP1, ENSG00000285304, ENSG00000100101, NOL12, ANKRD54, MIR658, ENSG00000291015, KCNJ4, DNAL4, NPTXR, APOBEC3B, APOBEC3D, TAB1, RPS19BP1, SLC25A17, EP300, EP300-AS1, RANGAP1, POLR3H, DESI1, XRCC6, SNU13, C22orf46P, MIR33A, TNFRSF13C,
NAGA, Z99716.2, NDUFA6, NDUFA6-DT, AL021878.2, LOC101927344, RRP7A, A4GALT, PACSIN2, SCUBE1-AS2, SCUBE1, EFCAB6, EFCAB6-DT, SULT4A1, PNPLA3, SAMM50, Z85994.1, PRR5-ARHGAP8, PHF21B, NUP50, NUP50-DT, LOC107985535, ENSG00000235159, ENSG00000289044, ENSG00000197182,
GTSE1-DT, GTSE1, TBC1D22A, TRCR1, LOC105377205, PIM3, MIR6821, AL022328.1, TUBGCP6, ENSG00000288871, HDAC10, ADM2, RPL23AP82, RABL2B, CHL1, ITPR1, ITPR1-DT, ARL8B, EDEM1, AC026202.2, AC026202.3, RAD18, SETD5, MTMR14, RPUSD3,
JAGN1, CRELD1, PRRT3-AS1, AC022007.1, BRK1, TATDN2, ENSG00000272410, ENSG00000289763, HRH1, ATG7, MKRN2OS, RAF1, ENSG00000290072, CAND2, ENSG00000223398, ENSG00000238138, CHCHD4, CCDC174, CAPN7, COL6A4P1, SH3BP5, HACL1, BTD, RFTN1, PLCL2,
SATB1, KCNH8, SGO1, ENSG00000231304, UBE2E1, RPL15, NKIRAS1, NR1D2, ENSG00000265028, RARB, TOP2B, MIR4442, SLC4A7, CMC1, AZI2, ZCWPW2, ENSG00000283563, TGFBR2, STT3B, ENSG00000288926, GPD1L, CMTM8, AC097639.1, CMTM7, CMTM6,
XYLB, CSRNP1, SLC25A38, AC104850.2, RPSA, ENSG00000223797, ENSG00000289169, ULK4, NKTR, ZBTB47, ENSG00000230084, LOC124906232, HIGD1A, ENSG00000280571, AC099329.1, GASK1A, SNRK, ABHD5, ENSG00000186448, ENSG00000233509, ZNF35, KIAA1143, KIF15, TMEM42, MIR564,
TMEM158, SACM1L, ENSG00000230530, FYCO1, ENSG00000288717, SETD2, ENSG00000227398, KIF9, KLHL18, ELP6, SMARCC1, RPS27P30, MAP4, CDC25A, CAMP, PLXNB1, SHISA5, SLC26A6, MIR191, CIMIP7, IP6K1, TRAIP, MON1A, RBM5, SEMA3F,
LINC03143, ENSG00000232352, HYAL2, LOC101928965, MANF, ENSG00000288988, DCAF1, IQCF1, ALAS1, TWF2-DT, TWF2, PPM1M, WDR82, SEMA3G, STIMATE, STIMATE-MUSTN1, PRKCD, ENSG00000286353, WNT5A, ERC2, AC097358.2, ABHD6, PXK, KCTD6, AC116036.2,
FHIT, THOC7, ATXN7, SCAANT1, PSMD6, ADAMTS9-AS2, SUCLG2, SUCLG2-DT, EOGT, ENSG00000244513, MITF, FOXP1, PROK2, LOC105377156, LINC00877, LOC124909396, SHQ1, GXYLT2, ROBO2, ROBO1, HTR1F, LOC105377198, C3orf38, ARL6, CRYBG3,
ENSG00000282527, DCBLD2, AC091212.1, ENSG00000184220, TBC1D23, AC129803.1, TMEM45A, TFG, NXPE3, CBLB, ENSG00000288848, ENSG00000242759, DUBR, CD47, CIP2A, DZIP3, DPPA2, PLCXD2, PHLDB2, GTPBP8, AC074044.1, LINC02044, BOC, SPICE1, ENSG00000285943,
USF3, ATP6V1A, NAA50, AC108693.2, ZDHHC23, AC128687.2, QTRT2, CCDC191, FSTL1, RABL3, GTF2E1, STXBP5L, AC072026.2, GOLGB1, ENSG00000288868, FAM162A, MIX23, WDR5B, ENSG00000242531, WDR5B-DT, SLC49A4, ADCY5, HACD2, ENSG00000239523, MYLK,
KALRN, ZNF148, ENSG00000289324, ALG1L1P, KLF15, CHCHD6, PLXNA1, TPRA1, PODXL2, ENSG00000285600, GATA2, ENSG00000244300, ACAD9, ACAD9-DT, CFAP92, MBD4, IFT122, COL6A6, UBA5, ACAD11, CDV3, TOPBP1, ENSG00000291042, RAB6B, SLCO2A1,
EPHB1, PPP2R3A, STAG1-DT, NCK1, NCK1-DT, DZIP1L, DBR1, MRPS22, COPB2, COPB2-DT, SPSB4, ZBTB38, RNF7, ENSG00000285558, ATP1B3, TFDP2, GK5, XRN1, PLS1, GYG1, WWTR1, WWTR1-AS1, TSC22D2, PLCH1, MISO1,
GMPS, LINC00886, LINC00881, ENSG00000289409, RSRC1, LXN, MFSD1, AC080013.5, SCHIP1, IFT80, SMC4, KPNA4, KRT8P12, ENSG00000260572, B3GALNT1, NMD3, SPTSSB, ACTRT3, AC078802.1, LRRC34, LRRIQ4, GPR160, PRKCI, SKIL, TNIK,
ENSG00000279673, PLD1, TBL1XR1, GNB4, RPL29P34, ACTL6A, DNAJC19, SOX2-OT, DCUN1D1, LAMP3, B3GNT5, YEATS2, ABCC5, EIF2B5, ENSG00000272721, AC131235.3, AP2M1, VWA5B2, MIR1224, ALG3, EEF1AKMT4, EEF1AKMT4-ECE2, PSMD2, FAM131A, CLCN2,
EHHADH, MIR5588, MAP3K13, TMEM41A, TMEM41A-DT, TRA2B, ETV5, RFC4, MCF2L2P1, ENSG00000289971, LPP, LPP-AS2, IL1RAP, MB21D2, ENSG00000232874, ENSG00000225742, CPN2, ATP13A3, ENSG00000233058, AC046143.2, LSG1, XXYLT1, AC233280.1, SDHAP1, TFRC,
TM4SF19, ENSG00000273331, RNF168, AC092933.2, PAK2, DLG1, DLG1-AS1, SDHAP4, LRCH3, DRC9, LMLN, ZNF718, PIGG, ZNF721, TMEM271, NEUID, AC139887.3, TACC3, TMEM129, MSANTD1, LRPAP1, TMEM128, ENSG00000289032, STX18, STX18-AS1,
STK32B, EVC, JAKMIP1, C4orf50, JAKMIP1-DT, ENSG00000286176, MRFAP1, AC097382.3, ACOX3, ENSG00000258507, FAM86MP, AC105916.1, ENSG00000289865, RAB28, NKX3-2, ENSG00000246095, CPEB2-DT, ZBED11, ENSG00000288606, FGFBP1, QDPR, LCORL, ENSG00000250039, LGI2, LOC124900916,
LINC02506, PGM2, KLHL5, WDR19, ENSG00000249207, UBE2K, PDS5A, UCHL1-DT, LIMCH1, BEND4, SHISA3, ATP10D, ENSG00000286294, NFXL1, FRYL, SGCB, SPATA18, SCFD2, LNX1-AS2, KDR, SRD5A3, ENSG00000288695, CLOCK, ENSG00000272969, CRACD,
SRP72, ENSG00000289393, SPMAP2L, POLR2B, NOA1, IGFBP7, IGFBP7-AS1, AC111197.1, YTHDC1, ENSG00000251529, UTP3, RASSF6, ENSG00000250339, CXCL3, AREG, PARM1, NAAA, CNOT6L, ENSG00000289379, MRPL1, BMP2K, BMP2K-DT, PAQR3, ENSG00000249307, MIR575,
THAP9, THAP9-AS1, GPAT3, ENSG00000250546, MAPK10, PTPN13, AFF1, KLHL8, PKD2, AC131944.1, ENSG00000289034, PYURF, PIGY, PIGY-DT, GPRIN3, UNC5C, ENSG00000271474, TSPAN5, ENSG00000260641, METAP1, ADH5, LOC100507053, H2AZ1, ENSG00000245322, CISD2,
SLC9B1, CXXC4, SGMS2, RPL34, RPL34-DT, CASP6, PLA2G12A, GAR1, GAR1-DT, FAM241A, AP1AR, ENSG00000260526, TIFA, NEUROG2, NEUROG2-AS1, ZGRF1, LARP7, NDST3, SYNPO2, PDE5A, PRDM5, BBS7, BBS7-DT, TRPC3, TRPC3-AS1,
BBS12, ENSG00000224786, AFG2A, NUDT6, SPRY1, AC097462.3, PLK4, MFSD8, ABHD18, SCLT1, C4orf33, PCDH10, PCDH10-DT, MGST2, SCOC, ENSG00000196951, CLGN, NOAZFP, USP38, USP38-DT, EDNRA, TMEM184C, ENSG00000251298, ARHGAP10, LRBA-AS1,
LRBA, SH3D19, FHIP1A, FHIP1A-DT, FHDC1, TMEM131L, GUCY1B1, PDGFC, ENSG00000250622, ETFDH, C4orf46, TMA16, FAM218A, TMEM192, CBR4, ENSG00000251445, SH3RF1, CLCN3, HPF1, GPM6A, SPCS3, SPCS3-AS1, ENSG00000289149, ENSG00000289520, NEIL3,
ING2-DT, ENSG00000271538, ACSL1, SLC25A4, CFAP97, UFSP2, CFAP96, FAM149A, CYP4V2, FLJ38576, FRG1, FRG1-DT, AHRR, EXOC3, ENSG00000221990, SLC9A3-OT1, ENSG00000225138, IRX4, ENSG00000249116, ADAMTS16, ADAMTS16-DT, MTRR, FASTKD3, CCT5, ATPSCKMT,
CMBL, LINC01513, ENSG00000250106, CTNND2, BASP1, BASP1-AS1, TAF11L3, TAF11L13, PDZD2, MIR4279, MTMR12, LOC124900637, ADAMTS12, AMACR, ENSG00000289791, AC025754.1, TTC23L, TTC23L-AS1, RAD1, BRIX1, SPEF2, SKP2, LMBRD2, NIPBL-DT, CPLANE1,
CPLANE1-AS1, NUP155, WDR70, OSMR, ENSG00000249740, DAB2, ENSG00000289699, PTGER4, ENSG00000289540, ENSG00000177738, ENSG00000251131, ANXA2R, NIM1K, HMGCS1, TMEM267, AC114956.3, C5orf34, AC114956.1, AC008808.2, ARL15, ENSG00000288957, MIR449C, MTREX, DHX29, SLC38A9,
ACTBL2, PLK2, LINC02108, PDE4D-AS1, SHISAL2B, SREK1IP1, CWC27, ERBIN, ENSG00000269961, AC024581.1, KGD4, CDK7, AK6, RAD17, TAF9, OCLN, MCCC2, PTCD2, TNPO1, ENSG00000249085, TMEM171, LOC340090, ENSG00000249743, ANKRA2, UTP15,
ARHGEF28, ENC1, FAM169A, ENSG00000271714, GCNT4, ANKDD1B, POC5, IQGAP2, PDE8B, AP3B1, LHFPL2, SERINC5, ENSG00000288741, ZFYVE16, ENSG00000289317, RASGRF2, ENSG00000251450, CKMT2, ZCCHC9, CKMT2-AS1, RPS23, ENSG00000289462, ENSG00000245526, MEF2C-AS1, LUCAT1,
ARRDC3-AS1, ARB2A, ARB2A-DT, MCTP1, ARSK, SKIC3, RFESD, ELL2, AC104123.1, PCSK1, ERAP1, RIOK2, AC008883.3, RGMB-AS1, FAM174A, FAM174A-DT, GIN1, PPIP5K2, MACIR, ENSG00000272523, ENSG00000289260, MAN2A1, TSLP, WDR36, AC008572.1,
NREP, ENSG00000224032, SNORA13, REEP5, DCP2, LOC105379130, ATG12, AP3S1, SEMA6A, SEMA6A-AS2, DTWD2, SRFBP1, LOX, ZNF474, ENSG00000247311, ENSG00000249916, CSNK1G3, ENSG00000288766, PHAX, MARCHF3, SLC27A6, HINT1, LYRM7, AC063976.1, RAD50,
KIF3A, SEPTIN8, SOWAHA, GDF9, UQCRQ, ZCCHC10, ENSG00000287054, VDAC1, AC008608.2, SEC24A, SAR1B, PITX1, AC008406.3, PITX1-AS1, HNRNPA0, PKD2L2, ENSG00000250159, ENSG00000120709, CDC25C, KDM3B, ETF1, ENSG00000289155, PAIP2, SPATA24, STING1,
PSD2-AS1, AC008667.3, AC008667.4, PFDN1, ANKHD1, ANKHD1-DT, ANKHD1-EIF4EBP3, SRA1, HARS2, HARS1, VTRNA1-2, FCHSD1, ENSG00000289478, ENSG00000287726, DELE1, LINC01844, FGF1, ARHGAP26, YIPF5, KCTD16, RBM27, RBM27-POU4F3, JAKMIP2, FBXO38, ENSG00000247199,
SH3TC2, MIR584, SH3TC2-DT, GRPEL2, ENSG00000285736, CSNK1A1, ARHGEF37, PPARGC1B, SLC26A2, HMGXB3, TIGD6, ENSG00000254333, NDST1, ENSG00000253852, RBM22, SMIM3, SLC36A1, SAP30L, SAP30L-AS1, HAVCR2, NIPAL4, ENSG00000285868, SOX30, C5orf52, THG1L,
LSM11, RNF145, AC134043.2, LINC01932, PWWP2A, CCNJL, C1QTNF2, ZBED8, HMMR, NUDCD2, ENSG00000253978, WWC1, PANK3, SPDL1, LINC01366, KCNIP1, KCNIP1-AS1, RANBP17, FBXW11, ENSG00000288799, STK10, UBTD2, LINC01944, DUSP1, LOC105377730,
ENSG00000289170, ERGIC1, RPL26L1, RPL26L1-AS1, SFXN1, RNF44, NSD1, LMAN2, TMED9, HNRNPAB, ENSG00000289390, COL23A1, ZNF354A, ENSG00000253617, AC136628.4, SQSTM1, MRNIP, MRNIP-DT, TBC1D9B, RASGEF1C, GFPT2, FLT4, FOXO1B, AC008443.9, TRIM41,
GMDS, GMDS-DT, AL359852.2, LINC01600, LINC02521, WRNIP1, LINC01011, AL138831.2, ENSG00000288904, PRP4K, AL138831.1, CDYL, CDYL-AS1, PPP1R3G, SSR1, BMP6, BLOC1S5, BLOC1S5-TXNDC5, SLC35B3, ENSG00000285219, TFAP2A, TMEM14C, MAK, SYCP2L, ELOVL2,
ELOVL2-AS1, SMIM13, TMEM170B, AL022724.2, NOL7, ENSG00000261071, RNF182, ENSG00000285639, AL353152.2, JARID2-AS1, STMND1, NUP153, ENSG00000272269, TDP2, ACOT13, ENSG00000288851, GMNN, AL133268.2, H2BC4, ENSG00000291336, HMGN4, ZNF322, LINC00240, GUSBP2, ZNF204P,
LINC01012, H2BC15, H2AC15, ZSCAN16, ENSG00000226314, ZSCAN26, ENSG00000276302, PGBD1, ZSCAN31, ENSG00000289467, ENSG00000290051, ZSCAN12, SCAND3, SCAND3-AS1, ENSG00000225173, ENSG00000204709, HLA-F, ENSG00000225864, ENSG00000270896, ENSG00000224312, TRIM40, ENSG00000288805, ABCF1, ENSG00000290047, C6orf136,
NRM, MDC1, RN7SL353P, DDR1, GTF2H4, ENSG00000288473, VARS2, HLA-C, ENSG00000288813, ENSG00000288587, MCCD1, SNORD84, ATP6V1G2-DDX39B, C6orf47, MSH5, MSH5-SAPCD1, LSM2, ENSG00000289637, ENSG00000286974, AGPAT1, PBX2, HLA-DQA1, TAP2, ENSG00000250264, PSMB8-AS1,
PSMB8, RPL32P1, HLA-DPA1, COL11A2P1, MIR219A1, RING1, ENSG00000288751, HCG25, ENSG00000289975, PFDN6, WDR46, MIR6834, DAXX, KIFC1, SYNGAP1, ZBTB9, ENSG00000274259, BAK1, ITPR3, HMGA1, ENSG00000288879, PACSIN1, SNRPC, DEF6, SRPK1,
MAPK14, KCTD20, PXT1, STK38, SRSF3, CDKN1A, DINOL, C6orf89, TBC1D22B, TMEM217, TMEM217B, RNF8, ZFAND3, ZFAND3-DT, BTBD9, GLO1, KIF6, LRFN2, ENSG00000237947, OARD1, FRS3, TAF8, UBR2, ATP6V0CP3, PEX39,
KLHDC3, MEA1, CUL7, MRPL2, KLC4, CUL9, DNPH1, CRIP3, VEGFA, AL136131.3, ENSG00000231881, AL109615.4, CDC5L, RUNX2, CYP39A1, SLC25A27, PLA2G7, TNFRSF21, TMEM14A, GSTA4, RN7SK, FBXO9, LOC128031835, SACK1B, COL21A1,
BAG2, ENSG00000226803, PHF3, FAM135A, FAM135A-AS1, SDHAF4, KHDC1, SLC17A5, MYO6, PHIP, AL356776.2, HMGN3, HMGN3-AS1, ELOVL4, LOC124901351, IBTK, TPBG, ENSG00000286875, PGM3, RWDD2A, PRSS35, CYB5R4, MRAP2, TBX18, NT5E,
SNX14, PKMP3, SNHG5, ZNF292, LOC124901355, ENSG00000111850, GJB7, ENSG00000213204, CFAP206, ORC3, RARS2, RNGTT, ENSG00000280277, ENSG00000289931, PNRC1, PNRC1-DT, SRSF12, RRAGD, ANKRD6, LYRM2, CASP8AP2, BACH2, ENSG00000260271, ENSG00000287683, UFL1,
ENSG00000233797, MMS22L, MIR2113HG, POU3F2, FAXC, TSTD3P, CCNC, SIM1, ASCC3, ENSG00000260000, CD24, PDSS2, SEC63, ENSG00000272476, AFG1L, ARMC2, SMPD2, PPIL6, FIG4, AK9, WASF1, CDC40, RPF2, LINC02527, Z99289.2,
LINC02541, NT5DC1, LOC124901385, TSPYL1, RSPH4A, GOPC, MCM9, AL137009.1, CLVS2, AL591428.1, NKAIN2, TPD52L1, CENPW, ARHGAP18, AKAP7, RPS12, SNORD101, MTFR2, BCLAF1, LOC124901408, MAP3K5, ENSG00000237499, LOC124900217, REPS1, ENSG00000234147,
VTA1, NMBR, ADGRG6, AIG1, LTV1, SF3B5, STX11, UTRN, FBXO30, EPM2A-DT, RAB32, SAMD5, GINM1, KATNA1, LRP11, RAET1E-AS1, RAET1E, ENSG00000285991, ULBP2, PLEKHG1, AL450344.3, DCPH1, RMND1, MTRF1L, RGS17,
CNKSR3, LOC101928868, ENSG00000288520, MTRES1P1, TMEM242, ENSG00000271040, ZDHHC14, AL117344.2, SNX9, SYNJ2, SERAC1, GTF2H5, EZR-AS1, AL627422.2, IGF2R, LOC102724087, DKFZp451B082, ENSG00000112541, SFT2D1, LOC100289495, MPC1, AFDN, SMOC2, AL354892.1, AL049612.1,
LOC101929614, LINC03014, LINC03015, AC093627.3, DNAAF5, PRKAR1B, SUN1, ADAP1, COX19, MICALL2, ENSG00000225981, TMEM184A, PSMG3, PSMG3-AS1, ELFN1, ELFN1-AS1, MAD1L1, NUDT1, EIF3B, BRAT1, TTYH3, AC072054.1, RBAK, RBAK-RBAKDN, SLC29A4,
FBXL18, EIF2AK1, FAM220A, SMIM10L3, ZDHHC4, CCZ1B, RPA3, UMAD1, ENSG00000283549, GLCCI1, PHF14, CRPPA, BZW2, AHR, LOC101927609, ENSG00000283321, HDAC9, POLR1F, RAPGEF5, NUP42, CCDC126, FAM221A, AC006026.3, PALS2, HOTAIRM1,
ENSG00000274396, ENSG00000274864, ENSG00000276771, ENSG00000277694, HOXA3, ENSG00000272801, ENSG00000273433, TAX1BP1, TAX1BP1-AS1, PRR15, WIPF3, GGCT, AQP1, TBX20, ENSG00000289335, ENSG00000287032, EPDR1, STARD3NL, ENSG00000231916, AMPH, VPS41, ENSG00000188185, CDK13, ENSG00000259826, MPLKIP,
SUGCT, ENSG00000290065, PSMA2, MRPL32, ENSG00000256646, MRPS24, URGCP, URGCP-MRPS24, POLM, NUDCD3, ZMIZ2, H2AZ2, H2AZ2-DT, PURB, AC004854.2, MYO1G, SNHG15, LINC03211, SEC61G, SEC61G-DT, EGFR, VOPP1, ENSG00000223475, NIPSNAP2, CHCHD2,
ENSG00000239985, CCT6A3P, ENSG00000282381, CCT6P1, LINC03006, CCT6A2P, VKORC1L1, LINC00174, LINC03011, ENSG00000289015, RABGEF1, AC027644.3, RPL31P38, TMEM248, SBDSP1, METTL27, AC099398.1, EIF4H, ENSG00000287815, AC211433.2, SNORA14A, HSPB1, ENSG00000289059, YWHAG, CCDC146,
ENSG00000214439, ENSG00000291121, PHTF2, TMEM60, MAGI2, GNAI1, SEMA3C, CACNA2D1, ELAPOR2, DMTF1, DMTF1-AS1, TMEM243, ABCB4, ABCB1, DBF4, SLC25A40, ENSG00000105793, ENSG00000280440, FZD1, AKAP9, CYP51A1, CYP51A1-AS1, ANKIB1, KRIT1, ENSG00000285953,
ENSG00000289027, GATAD1, TMBIM7P, PEX1, RBM48, FAM133B, CALCR, GNGT1, GNG11, BET1, CASD1, SDHAF3, CCZ1P1, ENSG00000284707, LMTK2, TECPR1, TRRAP, SMURF1, ZNF394, ZKSCAN5, ZNF655, ENSG00000272647, CYP3A51P, ZKSCAN1, MBLAC1,
AC073842.2, LAMTOR4, ENSG00000288976, TRAPPC14, GAL3ST4, PMS2P1, ENSG00000272752, ENSG00000290682, AC005071.1, AGFG2, PCOLCE, EPHB4, UFSP1, MIR4653, CLDN15, FIS1, ENSG00000232445, MIR4285, ORAI2, ALKBH4, LRWD1, MIR5090, UPK3BL2, FAM185A, AC105052.5,
DPY19L2P2, DNAJC2, PSMC2, SLC26A5, CTB-30L5.1, CCDC71L, BCAP29, AC004839.2, ENSG00000233705, CBLL1, CBLL1-AS1, DLD, IMMP2L, SAMTOR, CAPZA2, ANKRD7, KCND2, CPED1, CADPS2, NDUFA5, POT1, ENSG00000224897, GRM8, ARF5, PRRT4,
IMPDH1, HILPDA, HILPDA-AS1, ENSG00000273184, ENSG00000242588, ENSG00000273270, CALU, CCDC136, KCP, TSPAN33, STRIP2, SMKR1, LOC105375501, ENSG00000290319, KLHDC10, CEP41, MKLN1-AS, PODXL, ENSG00000273297, AKR1B1, CALD1, AGBL3, CYREN, AC083862.3, STRA8,
CREB3L2, SVOPL, FMC1, FMC1-LUC7L2, CLEC2L, ADCK2, MRPS33, AGK, AGK-DT, TRBV30, ENSG00000289938, GSTK1, CASP2, ENSG00000231840, MIR6892, CNTNAP2, RNY1, GHET1, PDIA4, ZNF786, ZNF282, ZNF777, ZNF746, KRABD3, ZNF467,
ATP6V0E2, ATP6V0E2-AS1, REPIN1, AOC1, KCNH2, AC010973.1, FASTK, TMUB1, AC005486.1, NUB1, WDR86, RHEB, GALNT11, KMT2C, FABP5P3, XRCC2, ENSG00000214106, HTR5A, AC099552.5, AC008060.4, EN2, EN2-DT, MNX1, ENSG00000243479, AC004975.2,
ESYT2, VIPR2, ENSG00000288985, AC100810.3, KBTBD11, KBTBD11-AS1, ENSG00000289473, AGPAT5, ENSG00000249898, GS1-24F4.2, XKR5, FAM66B, FAM86B3P, CLDN23, MFHAS1, AC034111.2, SOX7, SOX7-AS1, FAM167A, ENSG00000269954, CTSB, MICU3, ENSG00000289225, SLC7A2, PDGFRL,
CSGALNACT1, LPL, LGI3, BMP1, BIN3, PEBP4-AS1, CHMP7, SLC25A37, NKX3-1, NEFM, AF106564.1, STMN4, CLU, SCARA3, ELP3, HMBOX1, ENSG00000288735, LINC00589, GTF2E2, GSR, PPP2CB, RNF122, LINC01605, ZNF703, PLPBP,
BAG4, LSM1, DDHD2, AC084024.4, PLPP5, LETM2, FGFR1, AC069120.1, TACC1, GINS4, GPAT4, PLAT, IKBKB, IKBKB-DT, ENSG00000254131, SMIM19, POMK, ASNSP1, RNU6-819P, CEBPD, UBE2V2, PCMTD1, ENSG00000228801, ALKAL1, LYPLA1,
XKR4-AS1, TGS1, TMEM68, LYN, CHCHD7, PLAG1, BPNT2, NSMAF, BHLHE22, BHLHE22-AS1, MTFR1, PDE7A, ENSG00000272192, MYBL1, VCPIP1, C8orf44-SGK3, CSPP1, COPS5, SULF1, SLCO5A1, SLCO5A1-AS1, TRAM1, LACTB2-AS1, MSC, MSC-AS1,
TERF1, STAU2, ZC2HC1A, ENSG00000286675, STMN2, HEY1, LINC01607, MRPS28, MIR5708, ZBTB10, AC012533.1, CHMP4C, SNX16, LINC02235, E2F5, ENSG00000260493, CA13, ENSG00000258256, CA2, ENSG00000253549, ENSG00000254380, RIPK2, PARAIL, NBN, DECR1,
NECAB1, TMEM64, TRIQK, MIR378D2, RAD54B, PLEKHF2, NIPAL2, KCNS2, STK3, VPS13B, VPS13B-DT, RNF19A, ANKRD46, AP001330.1, RRM2B, ENSG00000246263, UBR5, KLF10, LOC101927245, ENSG00000253582, EIF3E, EMC2, TMEM74, EIF3H, UTP23,
AARD, MED30, ENPP2, DEPTOR, ENSG00000245330, COL14A1, HAS2-AS1, ZHX2, ENSG00000272384, TBC1D31, SACK1A, ENSG00000253258, C8orf76, FBXO32, FAM91A1, NSMCE2, WASHC5, TRIB1, PHF20L1, KCNK9, AGO2, ENSG00000280303, LOC124900270, ENSG00000289411, THEM6,
LNCOC1, AC108002.1, LYPD2, GPIHBP1, TOP1MT, GSDMD, EEF1D, TIGD5, ENSG00000254812, SACK1H, IQANK1, MIR4664, EPPK1, AC109322.2, GPAA1, HGH1, MROH1, HSF1, BOP1, CPSF1, AC233992.3, SLC39A4, GPT, SLC33A2, AC084125.4,
RECQL4, LRRC14, ZNF251, ZNF34, RPL8, MIR6850, ZNF517, ZNF16, C8orf33, ZNG1A, DOCK8, LOC124902108, SMARCA2, PLPP6, CDC37L1, CDC37L1-DT, AK3, AL353151.2, RCL1, RLN1, CD274, RANBP6, LINC02851, KDM4C, RNU6-319P,
PSIP1, CCDC171, CNTLN, RPS6, FOCAD-AS1, HACD4, MIR31HG, CDKN2B-AS1, AL449423.1, CDKN2B, ENSG00000277653, IFT74, PLAA, IFT74-AS1, RIGI, TOPORS, TZMP1, ENSG00000288684, NDUFB6, NOL6, ANKRD18B, PTENP1, PTENP1-AS, UBAP1, NUDT2,
KIF24, SPMIP6, RPP25L, GALT, ENSG00000258728, IL11RA, FANCG, CCDC107, RMRP, AL133410.2, HINT2, HRCT1, RECK, AL512604.3, EBLN3P, POLR1E, FRMPD1, EXOSC3, ENSG00000180071, ENSG00000204860, LOC105376060, PIP5K1B, ENSG00000288771, SMC5, ENSG00000268364,
LINC01504, ANXA1, TRPM6, CARNMT1, RFK, FRMD3-AS1, IDNK, AGTPBP1, AL353743.2, KIF27P2, GOLM1, AL161447.2, ISCA1, GAS1, LINC02893, DAPK1, CTSL, SPIN1, LOC124902204, CKS2, NFIL3, ROR2, SPTLC1, IPPK, BICD2,
ZNF484, LOC101927993, NINJ1, FAM120AOS, MIRLET7D, SLC71A2, AOPEP, AL157936.1, ERCC6L2-AS1, ERCC6L2, HABP4, SLC71A3P, CTSV, AL590705.1, ENSG00000254483, SUGT1P4-STRA6LP, TBC1D2, GABBR2, COL15A1, ENSG00000270412, SEC61B, ALG2, AL359710.1, NR4A3, TEX10,
ZNF462, ELP1, ABITRAM, TMEM245, SVEP1, ECPAS, UGCG, PTBP3, ZFP37, FKBP15, SLC31A1, WDR31, RGS3, AKNA, TMEM268, TNFSF15, MEGF9, TRAF1, RAB14, TTLL11, NDUFA8, MORN5, PDCL, RC3H2, DENND1A,
PSMB7, RPL35, ARPC5L, ENSG00000289285, RABEPK, ENSG00000227845, ENSG00000229582, PBX3, CDK9, MIR3960, MIR2861, FPGS, ST6GALNAC6, ST6GALNAC6-1, EEIG1, PTGES2, PTGES2-DT, CIZ1, TRUB2, COQ4, ODF2, GLE1, MIGA2, AL353803.4, NTMT1,
UBE2V1P4, FNBP1, GPR107, ENSG00000289226, EXOSC2, ABL1, FIBCD1, FAM78A, AL157938.4, UCK1, NTNG2, CFAP77, GTF3C4, DDX31, MIR548AW, RPL7A, SURF1, SURF2, SLC2A6, ADAMTSL2, BRD3OS, WDR5, ENSG00000273249, RNU6ATAC, LINC02247,
ENSG00000279929, COL5A1, ENSG00000204011, PPP1R26, PAEPP1, ENSG00000290889, KCNT1, TMEM250, LHX3, QSOX2, CR392000.2, SNAPC4, LINC01451, EGFL7, AGPAT2, SNHG7, TMEM141, ENSG00000272896, AJM1, ENSG00000288873, EDF1, LCNL1, ENSG00000148362, ABCA2, NPDC1,
LRRC26, SSNA1, ANAPC2, TPRN, RNF224, TOR4A, NSMF, ARRDC1, ENSG00000283411, PPP2R3B, AL732314.6, SLC25A6, LINC00106, AKAP17A, TBL1X, FRMPD4, TMSB4X, OFD1, TRAPPC2, MOSPD2, FANCB, CTPS2, NHS, SCML1, PPEF1,
SH3KBP1, EIF1AX, SAT1, SAT1-DT, LOC127933115, TAB3, TMEM47, PRRG1, ENSG00000250349, ENSG00000234355, XK, AL121578.3, SRPX, RPGR, FTLP16, ENSG00000238123, ATP6AP2, CXorf38, MED14, ENSG00000234636, MAOB, FUNDC1, KDM6A, ENSG00000231566, KRABD4,
CHST7, JADE3, ENSG00000288759, NDUFB11, RBM10, PORCN, PORCN-DT, EBP, ENSG00000286268, WAS, SUV39H1, PCSK1N, RNU6-722P, ENSG00000288908, PRAF2, ENSG00000288053, GPKOW, PPP1R3F, ENSG00000286181, ENSG00000290184, CLCN5, HUWE1, WNK3, APEX2, VCF2,
UBQLN2, NBDY, SPIN4, MSN, EFNB1, EDA, KIF4A, PDZD11, LOC105373244, ZMYM3, NONO, PIN4, RPS4X, JPX, ENSG00000274430, ENSG00000276784, SLC16A2, BRWD3, LOC124905202, APOOL, SYTL4, XKRX, TRMT2B, CENPI, TIMM8A,
BTK, RPL36A, RPL36A-HNRNPH2, GLA, HNRNPH2, BEX4, BEX2, TCEAL3, TCEAL1, TMSB15B, ENSG00000231728, ENSG00000288597, ZCCHC18, FAM199X, DNAAF6, NUP62CL, TSC22D3, NCBP2L, MID2, LOC101928335, PSMD10, ATG4A, IRS4, ENSG00000237863, ACSL4,
ENSG00000289365, PLS3-AS1, RPL39, LOC107985694, UPF3B, MCTS1, THOC2, CHCHD2P1, XIAP, STAG2, ENSG00000232412, APLN, ZNF280C, ENSG00000274775, ENSG00000290740, FIRRE, RAP2C, RAP2C-AS1, CCDC160, HPRT1, LINC00629, PABIR3, INTS6L, INTS6L-AS1, MMGT1,
SLC9A6, MAP7D3, ENSG00000291054, MTM1, PNMA5, LOC105373373, TREX2, HAUS7, CCNQ, DUSP9, L1CAM-AS1, AVPR2, NAA10, RENBP, IRAK1, MIR718, MECP2, TKTL1, FLNA, EMD, GDI1, FAM50A, SLC10A3, FAM3A, DKC1,
MPP1, CMC4, BRCC3, MTCP1, SPRY3, TMLHE
